Organism: Caenorhabditis elegans
Source: WormEnrichr library GO Cellular Component GeneRIF
Set type: genes linked to the term through PubMed papers that mention both

Genes (15):
ced-4, ced-9, cps-6, daf-16, daf-28, eat-3, fis-1, fzo-1, immt-1, immt-2, mcu-1, moma-1, phb-2, sar-1, skn-1

Gene set: mitochondrial outer membrane (GO:0005741)
